Disease: tricuspid valve insufficiency
Species: Homo sapiens
Database: Rat Genome Database disease ontology annotations
Description: A tricuspid valve disease that is characterized by failure of the heart's tricuspid valve to close properly during systole. As a result, with each heart beat, blood is pumped out from the right side of the heart in the opposite direction to normal.
Identifier: DOID:4080
Synonyms: tricuspid incompetence; tricuspid regurgitation; tricuspid valve incompetence; tricuspid valve regurgitation
Parent terms: is a tricuspid valve disease
Evidence codes: IAGP association of genotype and phenotype

Genes annotated directly (18):
- GATA4 (GATA binding protein 4): IAGP from ClinVar PMID:18055909
- TGFBR2 (transforming growth factor beta receptor 2): IAGP from ClinVar PMID:18781618
- CRELD1 (CRELD disulfide isomerase 1): IAGP from ClinVar PMID:25741868
- DMD (dystrophin): IAGP from ClinVar PMID:16770791
- FBN1 (fibrillin 1): IAGP from ClinVar PMID:10874320; IAGP from ClinVar PMID:16571647; IAGP from ClinVar PMID:17657824; 1 more
- RBM20 (RNA binding motif protein 20): IAGP from ClinVar PMID:25741868
- NPHS1 (NPHS1 adhesion molecule, nephrin): IAGP from ClinVar PMID:10577936
- SPOP (speckle type BTB/POZ protein): IAGP from ClinVar PMID:25741868
- NOTCH2 (notch receptor 2): IAGP from ClinVar; IAGP from ClinVar PMID:25741868
- LZTR1 (leucine zipper like post translational regulator 1): IAGP from ClinVar PMID:25741868
- ACTB (actin beta): IAGP from ClinVar
- SNRNP200 (small nuclear ribonucleoprotein U5 subunit 200): IAGP from ClinVar
- PTPN11 (protein tyrosine phosphatase non-receptor type 11): IAGP from ClinVar PMID:11992261
- TAB2 (TGF-beta activated kinase 1 (MAP3K7) binding protein 2): IAGP from ClinVar PMID:25741868
- NUS1 (NUS1 dehydrodolichyl diphosphate synthase subunit): IAGP from ClinVar PMID:25741868
- TMEM70 (transmembrane protein 70): IAGP from ClinVar PMID:17576681
- SLC12A2 (solute carrier family 12 member 2): IAGP from ClinVar PMID:25741868
- DYNC2H1 (dynein cytoplasmic 2 heavy chain 1): IAGP from ClinVar PMID:19442771
